# negative regulation of female receptivity, post-mating (GO:0045434)

Organism: Drosophila melanogaster
Source: FlyEnrichr library GO Biological Process 2018
Set type: genes annotated to a Gene Ontology biological process

Genes (16):
frma, SPR, egh, antr, Acp98AB, EbpII, intr, Dup99B, Acp32CD, Esp, Acp33A, Acp36DE, aqrs, Sems, hdly, SP
